ABplpp
Caenorhabditis elegans, WormBase anatomy annotations

embryonic cell

Identifier: WBbt:0006353
Parent terms: is a embryonic cell

Genes expressed here (20):
- unc-40 (Netrin receptor unc-40): WBPaper00002571
- ceh-13 (Homeobox protein ceh-13): WBPaper00002941; WBPaper00003508; WBPaper00005094
- mrg-1 (Mortality factor related protein 1): WBPaper00028985
- inx-3 (Innexin-3): WBPaper00005835
- egl-18 (Putative transcription factor egl-18): WBPaper00004833
- elt-6 (Transcription factor elt-6): WBPaper00004833
- cnd-1 (Neurogenic differentiation factor 1): WBPaper00004409; WBPaper00031983
- ten-1 (EGF-like domain-containing protein;Teneurin-1;Tox-GHH domain-containing protein): WBPaper00025239
- sdz-4 (F-box domain-containing protein): WBPaper00024645
- mes-3 (Polycomb protein mes-3): WBPaper00005019
- ref-1 (Regulator of fusion ref-1): WBPaper00027000
- sun-1 (Sun domain-containing protein 1): WBPaper00006526
- sdz-33 (F-box associated domain-containing protein sdz-33): WBPaper00024645
- scc-1 (Sister chromatid cohesion protein 1): WBPaper00005937
- nhr-2 (Nuclear hormone receptor family member nhr-2): WBPaper00002779
- hcp-3 (Histone H3-like centromeric protein hcp-3): uncertain, WBPaper00005281
- glp-1 (glp-1/Notch intracellular domain): WBPaper00001941
- ceh-43 (Homeobox domain-containing protein;Homeobox protein ceh-43): WBPaper00004947
- plp-1 (Transcriptional activator plp-1): WBPaper00032400
- sdz-36 (SKN-1 Dependent Zygotic transcript): WBPaper00024645
